Organism: Caenorhabditis elegans
Source: WormEnrichr library Anatomic Associations WormBase 2018
Set type: genes associated with an anatomical structure

Genes (30):
- ast-1 (Transcription factor ast-1)
- C15C8.4 (Alpha-2-macroglobulin RAP C-terminal domain-containing protein)
- cam-1 (Tyrosine-protein kinase receptor cam-1)
- che-7 (Innexin)
- cho-1 (High-affinity choline transporter 1)
- dgn-1 (Dystroglycan 1)
- dop-1 (Dopamine receptor 1)
- eat-20 (Abnormal pharyngeal pumping eat-20)
- egl-2 (Potassium voltage-gated channel protein eag)
- egl-36 (Potassium voltage-gated channel protein egl-36)
- gpa-10 (Guanine nucleotide-binding protein alpha-10 subunit)
- inx-3 (Innexin-3)
- inx-7 (Innexin;Innexin-7)
- lad-2 (Ig-like domain-containing protein;Neuroglian)
- lgc-55 (Ligand-Gated ion Channel)
- mec-1 (BPTI/Kunitz inhibitor domain-containing protein;CRE-MEC-1 protein;Papilin)
- mpz-1 (PDZ domain-containing protein)
- poml-1 (PON (paraoxonase) and MEC-6 Like)
- pxf-1 (Rap guanine nucleotide exchange factor;Rap guanine nucleotide exchange factor 2)
- ser-2 (G-protein coupled receptors family 1 profile domain-containing protein;Tyramine receptor Ser-2)
- sng-1 (Synaptogyrin homolog 1)
- syg-2 (Nephrin;Synaptogenesis protein syg-2)
- tol-1 (TIR domain-containing protein)
- unc-103 (Cyclic nucleotide-binding domain-containing protein;Potassium voltage-gated channel unc-103)
- unc-17 (Vesicular acetylcholine transporter unc-17)
- unc-32 (V-type proton ATPase 116 kDa subunit a 1)
- unc-36 (Voltage-dependent calcium channel unc-36)
- unc-47 (Vesicular GABA transporter)
- unc-53 (Adapter protein unc-53;Calponin-homology (CH) domain-containing protein)
- unc-73 (CRAL-TRIO domain-containing protein;DH domain-containing protein;Rho guanine nucleotide exchange factor 26;Triple functional domain protein)

Gene set: ALNR(WBbt:0003937)
